# dipeptidase activity

Organism: Arabidopsis thaliana
Source: Gene Ontology annotations
Aspect: molecular function
Evidence codes: IDA direct assay

Catalysis of the hydrolysis of a dipeptide.

Genes annotated directly (2):
- LAP1 (Cytosol aminopeptidase family protein): enables, IDA PMID:25716890
- AT4G30910 (Cytosol aminopeptidase family protein): enables, IDA PMID:25716890

Further genes annotated to more specific terms (2):
AT4G29490 AT4G17830

Identifier: GO:0016805
Parent terms: is a exopeptidase activity
Child terms with annotated genes: metallodipeptidase activity (1); proline dipeptidase activity (1)
